Curated Gene Ontology annotations of one organism
Evidence codes: ISS sequence or structural similarity

host cell Golgi apparatus (cellular component, GO:0044177)
- gD (Envelope glycoprotein D): located in, ISS

virion membrane (cellular component, GO:0055036)
- gD: located in, ISS

Organism: Human alphaherpesvirus 1 strain Patton
